Compound: ribavirin
Species: Homo sapiens
Database: DSigDB
Evidence: ChEMBL activity

Targets (1):
- ALDH1A1 (aldehyde dehydrogenase 1 family member A1): Potency 25118.9 nM
